Lysosome
Caenorhabditis elegans, WormEnrichr library KEGG 2019

Set type: genes taking part in a curated pathway

Genes (99):
- aman-1 (Alpha-mannosidase)
- apb-3 (AP-3 complex subunit beta)
- apd-3 (AP-3 complex subunit delta;AP-3 complex subunit delta domain-containing protein)
- apg-1 (AP-1 complex subunit gamma)
- apm-1 (MHD domain-containing protein)
- apm-3 (MHD domain-containing protein)
- aps-1 (AP complex subunit sigma)
- aps-3 (AP complex mu/sigma subunit domain-containing protein)
- apt-9 (ADP-ribosylation factor-binding protein GGA1)
- asah-1 (Acid ceramidase subunit beta)
- asah-2 (putative acid ceramidase)
- asm-1 (Sphingomyelin phosphodiesterase 1)
- asm-2 (Sphingomyelin phosphodiesterase 2)
- asm-3 (Putative sphingomyelin phosphodiesterase asm-3;Sphingomyelin phosphodiesterase)
- asp-3 (Aspartic protease 3)
- asp-4 (Aspartic protease 4)
- bgal-1 (Beta-galactosidase)
- C27A2.12 (Histidine acid phosphatase)
- C29E4.10 (Putative galactocerebrosidase)
- C33G3.4 (putative beta-mannosidase)
- chc-1 (putative clathrin heavy chain 1)
- cln-3.1 (Battenin)
- cln-3.2 (Battenin)
- cln-3.3 (Battenin)
- cpl-1 (Cathepsin L-like)
- cpr-1 (Gut-specific cysteine proteinase)
- cpr-2 (Peptidase C1A papain C-terminal domain-containing protein)
- cpr-3 (Cathepsin B-like cysteine proteinase 3)
- cpr-4 (Cathepsin B-like cysteine proteinase 4)
- cpr-5 (Cathepsin B-like cysteine proteinase 5)
- cpr-6 (Cathepsin B-like cysteine proteinase 6)
- cpr-8 (Peptidase C1A papain C-terminal domain-containing protein)
- cpr-9 (Peptidase C1A papain C-terminal domain-containing protein)
- cpz-1 (Cathepsin Z-1)
- cpz-2 (cathepsin X)
- crn-6 (Cell death-related nuclease 6)
- crn-7 (Cell-death-related nuclease 7)
- ctns-1 (Cystinosin homolog)
- ctsa-1.1 (Serine carboxypeptidase ctsa-1.1)
- ctsa-1.2 (Serine carboxypeptidase ctsa-1.2)
- ctsa-2 (Carboxypeptidase)
- F02E9.7 (Tartrate-resistant acid phosphatase type 5)
- F14D7.6 (MFS domain-containing protein;Major facilitator superfamily (MFS) profile domain-containing protein)
- F26C11.1 (Putative acid phosphatase F26C11.1)
- F32H5.1 (Peptidase C1A papain C-terminal domain-containing protein)
- F36G3.3 (LITAF domain-containing protein)
- gana-1 (Alpha-galactosidase)
- gba-1 (Putative glucosylceramidase 1)
- gba-2 (Putative glucosylceramidase 2)
- gba-3 (Putative glucosylceramidase 3)
- gba-4 (Putative glucosylceramidase 4)
- haf-4 (ABC-type antigen peptide transporter)
- haf-7 (HAlF transporter (PGP related))
- haf-9 (ABC-type antigen peptide transporter)
- heh-1 (Putative protein heh-1)
- hex-1 (Beta-hexosaminidase A)
- K09E4.4 (Alpha-N-acetylglucosaminidase)
- lgmn-1 (legumain)
- lipl-1 (Lipase lipl-1)
- lipl-5 (Lipase lipl-5)
- lmp-1 (LAMP family protein lmp-1)
- mfsd-8.3 (MFS domain-containing protein;Major facilitator superfamily (MFS) profile domain-containing protein)
- mig-23 (Nucleoside-diphosphatase mig-23)
- ncr-1 (NPC intracellular cholesterol transporter 1 homolog 1)
- nuc-1 (Deoxyribonuclease-2)
- pho-1 (Intestinal acid phosphatase)
- pho-10 (Putative acid phosphatase 10)
- pho-11 (Putative acid phosphatase 11)
- pho-12 (Lysosomal acid phosphatase)
- pho-13 (intestinal acid PHOsphatase)
- pho-14 (Histidine acid phosphatase)
- pho-4 (intestinal acid PHOsphatase)
- plag-15 (PhosphoLipase A2 Group)
- ppt-1 (Palmitoyl-protein thioesterase 1)
- R04B3.2 (Glycosylasparaginase beta chain)
- scav-3 (Sensory neuron membrane protein 2)
- smf-1 (NRAMP-like transporter smf-1)
- smf-2 (NRAMP-like transporter smf-2)
- smf-3 (NRAMP-like transporter smf-3)
- spp-10 (Saposin B-type domain-containing protein)
- tag-196 (Cathepsin F)
- tsp-7 (Tetraspanin)
- unc-101 (AP-1 complex subunit mu-1-I;MHD domain-containing protein)
- unc-32 (V-type proton ATPase 116 kDa subunit a 1)
- vha-1 (V-type proton ATPase 16 kDa proteolipid subunit c 1)
- vha-15 (putative V-type proton ATPase subunit H 2)
- vha-16 (V-type proton ATPase subunit)
- vha-18 (putative V-type proton ATPase subunit H 1)
- vha-19 (V-type proton ATPase subunit S1)
- vha-2 (V-type proton ATPase 16 kDa proteolipid subunit c 3)
- vha-3 (V-type proton ATPase 16 kDa proteolipid subunit 2/3)
- vha-4 (V-type proton ATPase 21 kDa proteolipid subunit c'')
- vha-5 (V-type proton ATPase 116 kDa subunit a 2)
- vha-6 (V-type proton ATPase 116 kDa subunit a 3)
- vha-7 (V-type proton ATPase 116 kDa subunit a 4)
- W07B8.4 (Peptidase C1A papain C-terminal domain-containing protein)
- Y105E8B.9 (Beta-glucuronidase)
- Y16B4A.2 (Carboxypeptidase)
- Y87G2A.19 (LITAF domain-containing protein)
